Organism: Mus musculus
Source: Mouse Genome Informatics, Mammalian Phenotype annotations of single-gene genotypes

Genes whose perturbation gives this phenotype (232):
- 4930444P10Rik: 4930444P10Rik<em1(IMPC)Tcp>/4930444P10Rik<+>
- Abcg8: Abcg8<tm1b(KOMP)Wtsi>/Abcg8<tm1b(KOMP)Wtsi>
- Actrt3: Actrt3<tm1.1(KOMP)Vlcg>/Actrt3<tm1.1(KOMP)Vlcg>
- Adora2b: Adora2b<tm1.1(KOMP)Vlcg>/Adora2b<+>
- Adsl (adenylosuccinate lyase): Adsl<tm1b(KOMP)Wtsi>/Adsl<+>
- Aff2: Aff2<em1(IMPC)Hmgu>/Aff2<em1(IMPC)Hmgu>
- Aif1: Aif1<tm1.1(KOMP)Wtsi>/Aif1<tm1.1(KOMP)Wtsi>
- Aldh1l1: Aldh1l1<tm1b(KOMP)Wtsi>/Aldh1l1<tm1b(KOMP)Wtsi>
- Amt: Amt<em1(IMPC)Tcp>/Amt<+>
- Angptl4: Angptl4<tm1Vlcg>/Angptl4<tm1Vlcg> PMID:21832056
- Anks1: Anks1<tm1b(KOMP)Wtsi>/Anks1<tm1b(KOMP)Wtsi>
- Arhgap18: Arhgap18<tm1a(KOMP)Wtsi>/Arhgap18<tm1a(KOMP)Wtsi> PMID:25425145
- Asb2: Asb2<tm2b(KOMP)Wtsi>/Asb2<+>
- Atp10a: Atp10a<em1(IMPC)Tcp>/Atp10a<em1(IMPC)Tcp>
- Atp13a3: Atp13a3<em1(IMPC)J>/Atp13a3<em1(IMPC)J>
- Atp5mc2: Atp5mc2<tm2b(EUCOMM)Hmgu>/Atp5mc2<+>
- Atp8b1: Atp8b1<em1(IMPC)Tcp>/Atp8b1<em1(IMPC)Tcp>
- Atp9a: Atp9a<tm1b(EUCOMM)Hmgu>/Atp9a<tm1b(EUCOMM)Hmgu>
- Atxn7l3: Atxn7l3<tm1.1(KOMP)Wtsi>/Atxn7l3<+>
- Bcap29: Bcap29<em1(IMPC)J>/Bcap29<em1(IMPC)J>
- Bccip: Bccip<tm1b(EUCOMM)Hmgu>/Bccip<+>
- Bcorl1: Bcorl1<em1(IMPC)Tcp>/Bcorl1<em1(IMPC)Tcp>
- Bloc1s5: Bloc1s5<em1(IMPC)Tcp>/Bloc1s5<em1(IMPC)Tcp>
- Bltp1 (bridge-like lipid transfer protein family member 1): Bltp1<tm1b(EUCOMM)Hmgu>/Bltp1<+>
- Brd4: Brd4<tm1b(EUCOMM)Wtsi>/Brd4<+>
- C2cd5: C2cd5<em1(IMPC)Tcp>/C2cd5<em1(IMPC)Tcp>
- Ca14: Car14<tm1b(EUCOMM)Hmgu>/Car14<tm1b(EUCOMM)Hmgu>
- Cacna2d4: Cacna2d4<em1(IMPC)J>/Cacna2d4<em1(IMPC)J>
- Calhm4 (calcium homeostasis modulator family member 4): Calhm4<em1(IMPC)Tcp>/Calhm4<em1(IMPC)Tcp>
- Cbs: Cbs<tm1Unc>/Cbs<+> PMID:25016930
- Ccbe1: Ccbe1<em1(IMPC)Mbp>/Ccbe1<+>
- Ccnt2: Ccnt2<tm1b(EUCOMM)Wtsi>/Ccnt2<tm1b(EUCOMM)Wtsi>
- Cdc42ep1: Cdc42ep1<tm1Yxz>/Cdc42ep1<tm1Yxz> PMID:24451259
- Cdk5rap3: Cdk5rap3<tm1b(EUCOMM)Hmgu>/Cdk5rap3<+>
- Cep250: Cep250<tm1Jzb>/Cep250<tm1Jzb> PMID:30998843
- Cep43: Cep43<tm1b(EUCOMM)Hmgu>/Cep43<+>
- Chic1: Chic1<em1(IMPC)Tcp>/Chic1<em1(IMPC)Tcp>
- Cmpk1: Cmpk1<tm1b(EUCOMM)Wtsi>/Cmpk1<+>
- Cnga1: Cnga1<m1Mhda>/Cnga1<m1Mhda> PMID:36115851
- Col18a1: Col18a1<tm1.1(KOMP)Vlcg>/Col18a1<tm1.1(KOMP)Vlcg>
- Col28a1: Col28a1<em1(IMPC)Tcp>/Col28a1<em1(IMPC)Tcp>
- Cr1l: Cr1l<tm1b(KOMP)Wtsi>/Cr1l<+>
- Crx: Crx<Rip>/Crx<+> PMID:24382353; Crx<rd23>/Crx<rd23>
- Csnk1g2: Csnk1g2<tm1b(EUCOMM)Wtsi>/Csnk1g2<tm1b(EUCOMM)Wtsi>
- Cstdc3: Cstdc3<em1(IMPC)Tcp>/Cstdc3<em1(IMPC)Tcp>
- Cstf3: Cstf3<tm2b(EUCOMM)Hmgu>/Cstf3<+>
- Cth: Cth<tm1b(EUCOMM)Hmgu>/Cth<tm1b(EUCOMM)Hmgu>
- Cyb561: Cyb561<tm1b(EUCOMM)Wtsi>/Cyb561<tm1b(EUCOMM)Wtsi>
- Cyp4f14: Cyp4f14<tm1b(EUCOMM)Hmgu>/Cyp4f14<tm1b(EUCOMM)Hmgu>
- Cyp7a1: Cyp7a1<tm1b(EUCOMM)Wtsi>/Cyp7a1<tm1b(EUCOMM)Wtsi>
- Cyria: Cyria<em1(IMPC)Hmgu>/Cyria<em1(IMPC)Hmgu>
- Dbnl: Dbnl<tm1b(KOMP)Wtsi>/Dbnl<tm1b(KOMP)Wtsi>
- Dhx16: Dhx16<tm1b(EUCOMM)Wtsi>/Dhx16<+>
- Dhx40: Dhx40<tm1b(KOMP)Wtsi>/Dhx40<tm1b(KOMP)Wtsi>
- Dis3: Dis3<tm1e.1(EUCOMM)Hmgu>/Dis3<+>
- Dnai7: Dnai7<em1(IMPC)Tcp>/Dnai7<em1(IMPC)Tcp>
- Dnajb11: Dnajb11<tm1b(EUCOMM)Wtsi>/Dnajb11<+>
- Dst: Dst<tm1b(EUCOMM)Wtsi>/Dst<+>
- Eif4g1: Eif4g1<em1(IMPC)Hmgu>/Eif4g1<+>
- Elapor1: Elapor1<tm1b(EUCOMM)Hmgu>/Elapor1<+>
- Elk3: Elk3<tm1.2Ics>/Elk3<tm1.2Ics> PMID:25203538; Elk3<tm1.2Ics>/Elk3<+> PMID:25203538
- Elovl5: Elovl5<em1(IMPC)Tcp>/Elovl5<em1(IMPC)Tcp>
- Elp4: Elp4<em1(IMPC)Tcp>/Elp4<+>
- Emc8 (ER membrane protein complex subunit 8): Emc8<tm1b(EUCOMM)Hmgu>/Emc8<+>
- Epc2: Epc2<tm1b(EUCOMM)Wtsi>/Epc2<+>
- Fads6: Fads6<tm1b(EUCOMM)Wtsi>/Fads6<tm1b(EUCOMM)Wtsi>
- Fah: Fah<em1(IMPC)Mbp>/Fah<+>
- Fam135a: Fam135a<em1(IMPC)Tcp>/Fam135a<em1(IMPC)Tcp>
- Fam161a: Fam161a<tm1b(KOMP)Wtsi>/Fam161a<tm1b(KOMP)Wtsi>
- Fam162a: Fam162a<tm1b(EUCOMM)Hmgu>/Fam162a<tm1b(EUCOMM)Hmgu>
- Fancd2: Fancd2<em1(IMPC)Hmgu>/Fancd2<+>
- Fbp2: Fbp2<tm2b(EUCOMM)Hmgu>/Fbp2<+>
- Fbxw17: Fbxw17<tm1b(KOMP)Wtsi>/Fbxw17<tm1b(KOMP)Wtsi>
- Fgd5: Fgd5<em1(IMPC)Mbp>/Fgd5<+>
- Fkbp1b: Fkbp1b<tm1b(EUCOMM)Hmgu>/Fkbp1b<tm1b(EUCOMM)Hmgu>
- Fndc3a: Fndc3a<em1(IMPC)Tcp>/Fndc3a<em1(IMPC)Tcp>
- Foxk2: Foxk2<em1(IMPC)J>/Foxk2<em1(IMPC)J>
- Foxn2: Foxn2<em1(IMPC)Tcp>/Foxn2<em1(IMPC)Tcp>
- Frmd4a: Frmd4a<em1(IMPC)J>/Frmd4a<+>
- Gabpb2: Gabpb2<em1(IMPC)Tcp>/Gabpb2<em1(IMPC)Tcp>
- Galk2: Galk2<tm1b(EUCOMM)Hmgu>/Galk2<tm1b(EUCOMM)Hmgu>
- Gdf2: Gdf2<tm1Lex>/Gdf2<tm1Lex> PMID:23812757
- Gdf6: Gdf6<em1(IMPC)Ccpcz>/Gdf6<+>
- Ggps1: Ggps1<tm1b(EUCOMM)Wtsi>/Ggps1<+>
- Gimap7: Gimap7<em1(IMPC)Tcp>/Gimap7<em1(IMPC)Tcp>
- Gjc3: Gjc3<em1(IMPC)Bay>/Gjc3<em1(IMPC)Bay>
- Gmps: Gmps<em1(IMPC)Tcp>/Gmps<+>
- Gnb1l: Gnb1l<em1(IMPC)Tcp>/Gnb1l<+>
- Gng12: Gng12<em1(IMPC)Tcp>/Gng12<em1(IMPC)Tcp>
- Gpr25: Gpr25<em1(IMPC)Bay>/Gpr25<em1(IMPC)Bay>
- Gt(ROSA)26Sor: Gt(ROSA)26Sor<tm1(SRF/VP16)Antu>/Gt(ROSA)26Sor<+> PMID:21552476; Gt(ROSA)26Sor<tm1(SRF/VP16)Antu>/Gt(ROSA)26Sor<tm1(SRF/VP16)Antu> PMID:21552476
- Gxylt2 (glucoside xylosyltransferase 2): Gxylt2<em1(IMPC)Bay>/Gxylt2<em1(IMPC)Bay>
- Hnf4a: Hnf4a<tm1b(EUCOMM)Hmgu>/Hnf4a<+>
- Hpdl: Hpdl<em1(IMPC)Mbp>/Hpdl<+>
- Hps6: Hps6<em1(IMPC)Tcp>/Hps6<em1(IMPC)Tcp>
- Id3: Id3<em1(IMPC)Mbp>/Id3<em1(IMPC)Mbp>
- Ier5l: Ier5l<em1(IMPC)J>/Ier5l<em1(IMPC)J>
- Ifi27l2a: Ifi27l2a<tm1.1(KOMP)Vlcg>/Ifi27l2a<tm1.1(KOMP)Vlcg>
- Ifit1bl2: Ifit1bl2<em1(IMPC)Bay>/Ifit1bl2<em1(IMPC)Bay>
- Ift172 (intraflagellar transport 172): Ift172<tm2b(EUCOMM)Hmgu>/Ift172<+>
- Ift81: Ift81<tm1b(EUCOMM)Wtsi>/Ift81<+>
- Inhbb: Inhbb<tm1b(EUCOMM)Hmgu>/Inhbb<tm1b(EUCOMM)Hmgu>
- Ints15: Ints15<em1Takas>/Ints15<em1Takas> PMID:36851842; Ints15<em1Takas>/Ints15<+> PMID:36851842; Ints15<em2Takas>/Ints15<+> PMID:36851842
- Ipo8: Ipo8<tm1.1(KOMP)Vlcg>/Ipo8<tm1.1(KOMP)Vlcg>
- Iqcm: Iqcm<em1(IMPC)Tcp>/Iqcm<+>
- Jmjd6: Jmjd6<tm1b(EUCOMM)Wtsi>/Jmjd6<+>
- Jtb: Jtb<tm1b(EUCOMM)Hmgu>/Jtb<+>
- Katnal1: Katnal1<em1(IMPC)Tcp>/Katnal1<+>
- Kcng1: Kcng1<em1(IMPC)Tcp>/Kcng1<em1(IMPC)Tcp>
- Kirrel1: Kirrel1<em1(IMPC)Mbp>/Kirrel1<+>
- Klk5: Klk5<tm2b(KOMP)Wtsi>/Klk5<tm2b(KOMP)Wtsi>
- Lactb: Lactb<tm1.1(KOMP)Mbp>/Lactb<tm1.1(KOMP)Mbp>
- Lama1: Lama1<nmf223>/Lama1<nmf223> PMID:20048158
- Lipt1: Lipt1<em1(IMPC)Bay>/Lipt1<+>
- Lpar6: Lpar6<tm1Dgen>/Lpar6<tm1Dgen> PMID:30804442
- Lpgat1 (lysophosphatidylglycerol acyltransferase 1): Lpgat1<em1(IMPC)J>/Lpgat1<em1(IMPC)J>
- Lpp: Lpp<tm1b(KOMP)Wtsi>/Lpp<tm1b(KOMP)Wtsi>
- Lrfn5: Lrfn5<em1(IMPC)Tcp>/Lrfn5<em1(IMPC)Tcp>
- Lrp5: Lrp5<tm1Dgen>/Lrp5<tm1Dgen> PMID:27524797
- Lrrc38: Lrrc38<em1(IMPC)Tcp>/Lrrc38<em1(IMPC)Tcp>
- Lrrc51: Lrrc51<tm1b(EUCOMM)Hmgu>/Lrrc51<tm1b(EUCOMM)Hmgu>
- Ly6l: Ly6l<em1(IMPC)Tcp>/Ly6l<+>
- Mapt: Mapt<tm1b(EUCOMM)Hmgu>/Mapt<tm1b(EUCOMM)Hmgu>
- Marveld3: Marveld3<em1(IMPC)Ccpcz>/Marveld3<em1(IMPC)Ccpcz>
- Med27: Med27<em1(IMPC)Bay>/Med27<+>
- Milr1: Milr1<tm1b(EUCOMM)Hmgu>/Milr1<tm1b(EUCOMM)Hmgu>
- Mirc40: Mirc40<tm1Jzb>/Mirc40<tm1Jzb> PMID:28559309
- Mmrn2: Mmrn2<tm1Monm>/Mmrn2<tm1Monm> PMID:31422156
- Mov10 (Mov10 RISC complex RNA helicase): Mov10<em1(IMPC)Tcp>/Mov10<em1(IMPC)Tcp>
- Mpdz: Mpdz<em1(IMPC)J>/Mpdz<em1(IMPC)J>
- Mrm2: Mrm2<em1(IMPC)Bay>/Mrm2<+>
- Msmb: Msmb<tm1b(EUCOMM)Hmgu>/Msmb<tm1b(EUCOMM)Hmgu>
- Nbas: Nbas<tm1b(EUCOMM)Hmgu>/Nbas<+>
- Ncald: Ncald<tm1.1(KOMP)Vlcg>/Ncald<tm1.1(KOMP)Vlcg>
- Ndufa8 (NADH:ubiquinone oxidoreductase subunit A8): Ndufa8<tm1b(EUCOMM)Hmgu>/Ndufa8<+>
- Nos1ap: Nos1ap<tm1b(KOMP)Wtsi>/Nos1ap<tm1b(KOMP)Wtsi>
- Nosip: Nosip<em1(IMPC)Tcp>/Nosip<+>
- Notch1: Notch1<tm1Grid>/Notch1<+> PMID:26563570
- Notch3: Notch3<tm1Grid>/Notch3<tm1Grid> PMID:26563570
- Notch4: Notch4<tm1Grid>/Notch4<tm1Grid> PMID:24667410; Notch4<tm1Grid>/Notch4<+> PMID:24667410; Notch4<tm1(KOMP)Vlcg>/Notch4<+> PMID:24667410
- Nphp4: Nphp4<nmf192>/Nphp4<nmf192> PMID:21078623
- Nrp1: Nrp1<tm1.1Izac>/Nrp1<tm1.1Izac> PMID:24401374
- Nsmce1: Nsmce1<em1(IMPC)Wtsi>/Nsmce1<+>
- Nub1: Nub1<tm1b(EUCOMM)Hmgu>/Nub1<tm1b(EUCOMM)Hmgu>
- Nudt13: Nudt13<tm2b(EUCOMM)Hmgu>/Nudt13<tm2b(EUCOMM)Hmgu>
- Nxn: Nxn<em1(IMPC)Bay>/Nxn<+>
- Paox: Paox<tm1.1(KOMP)Wtsi>/Paox<tm1.1(KOMP)Wtsi>
- Pard3b: Pard3b<tm1b(EUCOMM)Wtsi>/Pard3b<tm1b(EUCOMM)Wtsi>
- Pax2: Pax2<M1Bpb>/Pax2<+> PMID:20221250
- Pcdhb9: Pcdhb9<em1(IMPC)J>/Pcdhb9<em1(IMPC)J>
- Pcsk1: Pcsk1<tm1b(EUCOMM)Wtsi>/Pcsk1<+>
- Pde6b: Pde6b<atrd1>/Pde6b<tm1Eye> PMID:23946405; Pde6b<rd1>/Pde6b<rd1> PMID:33539865
- Pdgfrb (platelet derived growth factor receptor, beta polypeptide): Pdgfrb<redeye>/Pdgfrb<redeye> PMID:23633653
- Pdhb: Pdhb<em1(IMPC)Bay>/Pdhb<+>
- Pdhx: Pdhx<tm1b(EUCOMM)Hmgu>/Pdhx<+>
- Peak1: Peak1<tm1.2Itl>/Peak1<tm1.2Itl> PMID:29872538
- Pkig: Pkig<tm1b(EUCOMM)Hmgu>/Pkig<tm1b(EUCOMM)Hmgu>
- Ppfia2 (protein tyrosine phosphatase, receptor type, f polypeptide (PTPRF), interacting protein (liprin), alpha 2): Ppfia2<tm1b(EUCOMM)Hmgu>/Ppfia2<tm1b(EUCOMM)Hmgu>
- Prickle3: Prickle3<em1Mxg>/Y PMID:32516135; Prickle3<em1Mxg>/Prickle3<+> PMID:32516135
- Prkab1: Prkab1<tm1b(KOMP)Wtsi>/Prkab1<+>
- Prkcq: Prkcq<rpea1>/Prkcq<rpea1> PMID:26978024
- Prkd3: Prkd3<tm1b(EUCOMM)Wtsi>/Prkd3<+>
- Prom1: Prom1<rd19>/Prom1<rd19>
- Ptp4a1: Ptp4a1<em2(IMPC)Tcp>/Ptp4a1<em2(IMPC)Tcp>
- Rabgap1: Rabgap1<tm1b(EUCOMM)Hmgu>/Rabgap1<tm1b(EUCOMM)Hmgu>
- Rcn1: Rcn1<tm1b(EUCOMM)Hmgu>/Rcn1<tm1b(EUCOMM)Hmgu>
- rd22: rd22/rd22
- Reep3: Reep3<em1(IMPC)Tcp>/Reep3<em1(IMPC)Tcp>
- Rimoc1: Rimoc1<tm1b(EUCOMM)Wtsi>/Rimoc1<tm1b(EUCOMM)Wtsi>
- Rnf10: Rnf10<em1(IMPC)Bay>/Rnf10<em1(IMPC)Bay>
- Rnf38: Rnf38<tm1b(KOMP)Wtsi>/Rnf38<+>
- Rom1: Rom1<Rgsc1156>/Rom1<+> PMID:20300562
- Rpain: Rpain<em1(IMPC)J>/Rpain<+>
- Rxylt1: Rxylt1<em1(IMPC)J>/Rxylt1<+>
- S1pr3: S1pr3<tm1b(EUCOMM)Wtsi>/S1pr3<tm1b(EUCOMM)Wtsi>
- Sdc4: Sdc4<tm2b(KOMP)Wtsi>/Sdc4<+>
- Sema3e: Sema3e<em1(IMPC)H>/Sema3e<em1(IMPC)H>
- Septin2: Septin2<em1(IMPC)Tcp>/Septin2<+>
- Sgip1: Sgip1<tm1b(EUCOMM)Hmgu>/Sgip1<+>
- Shisal1: Shisal1<em1(IMPC)Ccpcz>/Shisal1<em1(IMPC)Ccpcz>
- Shox2: Shox2<em1(IMPC)Bay>/Shox2<+>
- Skic8: Skic8<em1(IMPC)Tcp>/Skic8<+>
- Slc22a7: Slc22a7<em1(IMPC)Tcp>/Slc22a7<em1(IMPC)Tcp>
- Slc25a10: Slc25a10<tm1b(EUCOMM)Wtsi>/Slc25a10<tm1b(EUCOMM)Wtsi>
- Slc25a24: Slc25a24<tm1b(KOMP)Wtsi>/Slc25a24<tm1b(KOMP)Wtsi>
- Slc27a3: Slc27a3<em1(IMPC)Tcp>/Slc27a3<em1(IMPC)Tcp>
- Slc44a1: Slc44a1<tm1b(EUCOMM)Hmgu>/Slc44a1<tm1b(EUCOMM)Hmgu>
- Slc44a3: Slc44a3<tm1b(EUCOMM)Wtsi>/Slc44a3<tm1b(EUCOMM)Wtsi>
- Smoc1: Smoc1<tm1b(EUCOMM)Wtsi>/Smoc1<tm1b(EUCOMM)Wtsi>
- Sox2: Sox2<em1(IMPC)Mbp>/Sox2<+>
- Sox4 (SRY (sex determining region Y)-box 4): Sox4<em1(IMPC)Mbp>/Sox4<+>
- Spmip2: Spmip2<tm1b(EUCOMM)Hmgu>/Spmip2<tm1b(EUCOMM)Hmgu>
- Sppl2b: Sppl2b<em1(IMPC)Tcp>/Sppl2b<em1(IMPC)Tcp>
- Spryd3: Spryd3<tm1b(EUCOMM)Hmgu>/Spryd3<tm1b(EUCOMM)Hmgu>
- Stoml1: Stoml1<em1(IMPC)Tcp>/Stoml1<em1(IMPC)Tcp>
- Strn4: Strn4<tm1b(EUCOMM)Hmgu>/Strn4<+>
- Stx5a: Stx5a<tm1b(EUCOMM)Hmgu>/Stx5a<+>
- Syde1: Syde1<tm1b(EUCOMM)Hmgu>/Syde1<tm1b(EUCOMM)Hmgu>
- Syne2: Syne2<cpfl8-2J>/Syne2<cpfl8-2J>; Syne2<cpfl8-3J>/Syne2<cpfl8-3J>
- Taok1: Taok1<em1(IMPC)Tcp>/Taok1<+>
- Tat (tyrosine aminotransferase): Tat<em1(IMPC)J>/Tat<em1(IMPC)J>
- Tax1bp3: Tax1bp3<tm1b(EUCOMM)Hmgu>/Tax1bp3<+>
- Tbx3: Tbx3<em1(IMPC)Mbp>/Tbx3<+>
- Thnsl2 (threonine synthase-like 2 (bacterial)): Thnsl2<em1(IMPC)Tcp>/Thnsl2<em1(IMPC)Tcp>
- Thtpa (thiamine triphosphatase): Thtpa<em1(IMPC)Tcp>/Thtpa<em1(IMPC)Tcp>
- Timp3: Timp3<tm1.1(KOMP)Vlcg>/Timp3<tm1.1(KOMP)Vlcg>
- Tmcc2: Tmcc2<em1(IMPC)Mbp>/Tmcc2<+>
- Tmeff2: Tmeff2<em1(IMPC)Hmgu>/Tmeff2<+>
- Trappc8: Trappc8<em1(IMPC)Tcp>/Trappc8<+>
- Trim3: Trim3<tm1b(EUCOMM)Hmgu>/Trim3<tm1b(EUCOMM)Hmgu>
- Trim31: Trim31<tm2b(EUCOMM)Hmgu>/Trim31<tm2b(EUCOMM)Hmgu>
- Trim68: Trim68<em1(IMPC)J>/Trim68<em1(IMPC)J>
- Trmt1 (tRNA methyltransferase 1): Trmt1<tm1b(EUCOMM)Hmgu>/Trmt1<+>
- Tspan8: Tspan8<em1(IMPC)Hmgu>/Tspan8<em1(IMPC)Hmgu>
- Tspyl5: Tspyl5<em1(IMPC)Tcp>/Tspyl5<em1(IMPC)Tcp>
- Ttc17: Ttc17<em1(IMPC)J>/Ttc17<+>
- Tulp1: Tulp1<rd18>/Tulp1<rd18>
- Ubash3a: Ubash3a<tm1b(KOMP)Wtsi>/Ubash3a<tm1b(KOMP)Wtsi>
- Ube2a: Ube2a<tm1.1(KOMP)Vlcg>/Y
- Ubr7: Ubr7<em1(IMPC)Tcp>/Ubr7<em1(IMPC)Tcp>
- Ugt2b38 (UDP glucuronosyltransferase 2 family, polypeptide B38): Ugt2b38<em1(IMPC)Tcp>/Ugt2b38<+>; Ugt2b38<em1(IMPC)Tcp>/Ugt2b38<em1(IMPC)Tcp>
- Unc80: Unc80<em1(IMPC)Tcp>/Unc80<+>
- Uroc1: Uroc1<em1(IMPC)Bay>/Uroc1<em1(IMPC)Bay>
- Vstm2l: Vstm2l<em1(IMPC)Tcp>/Vstm2l<em1(IMPC)Tcp>
- Vwa8: Vwa8<tm1b(EUCOMM)Wtsi>/Vwa8<tm1b(EUCOMM)Wtsi>
- Wsb2: Wsb2<tm1b(EUCOMM)Hmgu>/Wsb2<tm1b(EUCOMM)Hmgu>
- Xrcc5: Xrcc5<em1(IMPC)Ccpcz>/Xrcc5<em1(IMPC)Ccpcz>
- Zbtb24: Zbtb24<tm1b(EUCOMM)Hmgu>/Zbtb24<+>
- Zfp280c: Zfp280c<em1(IMPC)Hmgu>/Zfp280c<em1(IMPC)Hmgu>; Zfp280c<em1(IMPC)Hmgu>/Y
- Zfp459: Zfp459<tm1b(EUCOMM)Wtsi>/Zfp459<tm1b(EUCOMM)Wtsi>
- Zfp827: Zfp827<em1(IMPC)J>/Zfp827<+>
- Zfp871: Zfp871<tm1b(EUCOMM)Wtsi>/Zfp871<+>

Phenotype: abnormal retina blood vessel morphology
any structural anomaly of any of the blood vessels supplying the retina
Identifier: MP:0010097
Synonyms: abnormal retinal blood vessel morphology; abnormal retinal blood vessel structure
Parent terms: is a abnormal retina vasculature morphology
Child terms with annotated genes: abnormal retina artery morphology (1); increased retina vascular tortuosity (1)
